Phenotype: decreased DN1 thymic pro-T cell number
Species: Mus musculus
Database: Mouse Genome Informatics, Mammalian Phenotype annotations of single-gene genotypes
Description: reduced number of pro-T cells that have the cell surface marker phenotype CD4-negative, CD8-negative, CD44-positive, and CD25-negative
Identifier: MP:0010130
Synonyms: decreased DN1 thymic pro-T lymphocyte number; decreased DN1 thymic pro-T-cell number; decreased DN1 thymic pro-T-lymphocyte number; decreased DN1 thymic progenitor T cell number; decreased DN1 thymocyte number; reduced DN1 thymic pro-T cell number
Parent terms: is a decreased thymocyte number; is a decreased double-negative T cell number

Genes whose perturbation gives this phenotype (10):
- Arhgap45 (Rho GTPase activating protein 45): Arhgap45<em1Ciphe>/Arhgap45<em1Ciphe> PMID:33719206
- Cdk6 (cyclin dependent kinase 6): Cdk6<tm1Phin>/Cdk6<tm1Phin> PMID:21508411; Cdk6<tm2.1Phin>/Cdk6<tm2.1Phin> PMID:21508411; Cdk6<tm4.1Phin>/Cdk6<tm4.1Phin> PMID:21508411
- Dclre1c (DNA cross-link repair 1C): Dclre1c<m1Brck>/Dclre1c<m1Brck> PMID:24069355
- Ikzf1 (IKAROS family zinc finger 1): Ikzf1<tm1.1Smale>/Ikzf1<tm1.1Smale> PMID:24013668
- Mcm4 (minichromosome maintenance complex component 4): Mcm4<Sdla>/Mcm4<+> PMID:23133403
- Mirc14: Mirc14<tm1.2Flv>/Mirc14<tm1.2Flv> PMID:23623381
- Prkch (protein kinase C, eta): Prkch<tm1.2Gasc>/Prkch<tm1.2Gasc> PMID:22155788
- Prkcq (protein kinase C, theta): Prkcq<tm1Litt>/Prkcq<tm1Litt> PMID:22155788
- Snrnp40 (small nuclear ribonucleoprotein 40 (U5)): Snrnp40<em1Btlr>/Snrnp40<swp> PMID:31427773
- Syk (spleen tyrosine kinase): Syk<tm2.1(ZAP70)Fkfr>/Syk<tm2.1(ZAP70)Fkfr> PMID:22728826
